Organism: Homo sapiens
Source: Harmonizome dataset Pathway Commons Protein-Protein Interactions
Set type: interacting protein
Association: protein-protein associations from low-throughput or high-throughput protein-protein interaction data
Measurement: association by data aggregation

Genes (2202):
SLC16A3, VPS36, DLX4, RPLP0, MTDH, CLINT1, BRD4, PTPN11, DDX24, RBMX, PWP1, MRPL43, RPL7, SSRP1, UTRN, FAM91A1, SON, PSMD1, DEK, KRT24, SNRPD3, LRRC15, ACIN1, MRPL45, TANK,
IDH3G, BICD1, ANKFY1, IFI16, NUP107, PRMT5, GOLGA3, ALDOA, NUP155, RRP12, PCCB, MRTO4, RBM4B, GEMIN2, SEPTIN9, MRPS5, TMEM109, EIF2A, GARS1, WRNIP1, ARRB1, PSMD12, RBM43, JUP, SUPV3L1,
RBBP4, ACACA, LAMB1, STBD1, MTFMT, SFPQ, COPS5, SFN, CACYBP, SF3A1, RPS18, STK3, IQGAP3, RBM45, PPIH, AGO1, CHD1L, SNX3, ELOC, PRKRA, SACK1H, VPS35, EIF4ENIF1, RPS15, GPI,
TAF15, CDK19, ARPC4, SQSTM1, PTGES3, ABCF1, SUGP2, NUP98, UNC80, STAU1, PRP4K, CSNK1D, DHRS2, SLC25A5, EZR, MED12, RPL21, SNRPA1, KRR1, EGFR, ARFIP1, HIP1R, NOM1, FRG1, EPPK1,
SAR1B, YWHAH, DDX41, TBL2, EHD1, KRT75, SRSF2, GIPC1, KRT35, MYO5C, DHX15, CHM, DPY30, FAR1, PPIL1, LETM2, H1-4, EXOSC1, HSP90AA1, GRWD1, PPP2R1B, NUDC, UBR5, TRMT2A, KRT3,
CSNK2B, DYNC1LI2, RBM28, PABPC3, CEBPZ, MAP3K11, POP1, NARS1, DNAJB1, KRT6C, CDC16, ENAH, RAB13, MED18, KBTBD6, ANAPC1, POP5, PCBD1, RPL35, HNRNPR, ORC3, TTLL12, THOC6, CHMP4B, COPB2,
SNRPC, RAN, MTHFD1, NOP53, TRIP12, DLGAP4, VIPAS39, TMOD3, MCM5, TAF5L, SERPINB4, FGFBP1, CAPNS1, SMC1A, TFG, VASP, HDAC1, EXOC4, TUFM, CSTB, MELK, ANKRD17, SDAD1, RPLP1, AHSA1,
HUWE1, SRSF1, ILF3, SIK3, MRPS28, CHD9, RACK1, UHRF1, MTCL2, RAMAC, DOK7, LUZP2, KRT73, AGRN, POLR1C, LMNB2, PDCD6, DNAAF4, EIF3L, SPATS2L, PARVB, EIF5B, PSMB4, NOP56, SRSF4,
UTP18, DDX6, PSIP1, RAD18, IGF2R, TPX2, PMVK, H3-3A, XRCC6, DUT, SETX, BCAS2, LRWD1, SMTN, CAMSAP2, XIRP1, PKN1, ATG16L1, NDUFS2, CUL3, MOGS, THUMPD1, RPL19, SMCHD1, PLS3,
MYL6B, H2AC6, PSMA2, VCL, HNRNPUL1, HDAC3, NBN, HNRNPAB, TRMT61A, HSD17B10, TCF7L2, RSL1D1, ANKHD1, BCL2L2-PABPN1, SNRPB2, FBXW7, UPF2, PTBP1, XPC, ATP6V1G2, RPL35A, RCC1, PHGDH, KRT71, MRPL44,
FERMT1, EDC4, H2BC26, SNRPD2, GYG1, FYTTD1, TFAM, SOX15, ARF4, GSTP1, IGHG2, USP24, RB1CC1, YBX3, KIF2A, SF3B3, KPNB1, PSMD11, CARM1, RBSN, SSBP1, SNRNP48, TCF20, AKAP9, PMM1,
SRRM1, MED27, BMS1, DDB1, TANC2, PUF60, PRKCA, AZI2, TNFAIP2, RFC1, H3C2, SHC1, PGAP1, PDCD7, VARS2, HPRT1, CNP, DBN1, TCP1, SLC25A10, EMG1, MPP2, INTS10, NME2, MPHOSPH10,
NUDT1, HNRNPA3, MRPS35, HP1BP3, VHL, FKBP4, IDH3B, ACTR2, RPL6, TP53, IQCB1, NFKB1, AR, SPOUT1, DYNLL1, PPID, SGPL1, ACTN4, SLC25A13, WDR36, RPAP2, DYNLL2, OXSR1, ANXA4, GSDME,
RPL31, RPLP2, KATNAL2, LONP1, PHB1, PSMC1, DDX1, GOLGA4, SNRPD1, NCBP1, UBR3, RPL24, KHDRBS1, AP2S1, EXOSC10, HSPA7, CYFIP2, MYB, DIAPH1, HAUS7, YTHDC2, MED13, H2BC3, FLG, KIF11,
CBS, CCT3, SNRPA, ACTC1, MAP1B, UBR2, ULK3, MRPL9, CPSF2, POLR2D, TSR1, ZC3H4, DDX39A, TUBGCP4, RFC3, RBM25, U2AF2, SMPD4, TRIP13, ZFR, BMI1, KRT18, PLRG1, DARS1, XRN1,
UCK2, TECR, MARK3, RPS5, ATP9A, VPS33B, LIN28B, DDX47, LMO7, HPSE, NIPBL, MCF2L, HS2ST1, HSDL2, EIF3I, TRMT112, LYPLA2, CUL1, RNF130, NUDT16L1, H1-0, STOM, PSME4, MRPS27, DOCK8,
CAMK2D, EIF4B, HNRNPCL1, NDUFS1, SLC25A3, ZBTB9, STK4, RPS2, NUCLEOLIN, MACF1, ALB, RPN1, BACH1, MRPL15, GTF2B, ZNF300, FANCI, ATP1A2, CCNB1, TUBA1A, PSMA3, NOC2L, HBS1L, PLEC, PSMA4,
PPP2R5E, SGO2, SCAF4, CLTC, YARS1, MRPS21, PRPF4, NAT10, RTCA, ERLIN1, CTTN, BRD2, PPP1CA, LLPH, PIMREG, H1-10, FNIP1, GLA, ANAPC5, SNX12, ANP32B, PIP, EIF3G, AGO2, ANAPC7,
UBE2N, SENP3, FAF1, ZFP91, EIF3A, RBM10, RPS6KB2, NIPSNAP2, SFMBT1, MED8, LRRC40, PYGL, CDK1, ERCC3, KRT5, SKP1, SERPINB2, CNOT3, KCTD20, HSPB1, CBR3, SMC4, SIK2, KEAP1, RBM47,
TMEM214, GEMIN5, HARS1, PCCA, CTNND1, PPP1CB, UTP23, RCN2, PKM, RNF17, LGALS1, RPL23A, GNB4, SYK, EFTUD2, CAVIN1, NOA1, DNAH2, LYAR, GOLGA7, SRPRB, TSR2, TTBK2, SEC24C, RPS21,
EPB41L3, TIA1, FMR1, RPS23, AP1B1, NCCRP1, U2SURP, ELOB, S100A8, TARDBP, SLIRP, ERCC1, PAK4, GTPBP4, MTPN, HEATR1, GRK5, SDCBP, ILF2, PES1, TRIM25, ITGB1, DHX33, SSR4, NBR1,
EIF4G3, LRRC1, USP10, DCTN2, PELO, NSD2, CDK8, RPS27, TUBB1, GAK, POLR3D, RBM39, CCDC106, DDX27, EPDR1, MAGT1, DDX18, MYO3B, UNC45A, RXRB, WDR18, TUBGCP2, IQGAP2, TMED10, HMGB3,
POLR2C, RBM15, RAB5C, NQO1, RNF41, ACOT9, TPI1, ISG20L2, DDX28, SMARCA4, LAD1, RAB11FIP5, BUB3, NOP9, EIF2S2, MARK1, CHERP, DDX19B, RPS20, KYAT3, MYH14, CNOT1, GRB2, DYNC1LI1, H2BC14,
POP4, FER, SRPK3, LIMS1, FUS, POLR1G, PIK3R4, POLR2F, CYFIP1, MRPS31, GUCY2F, MRPL12, BAG2, ADGRF5, ARF5, PCLO, NF1, BUB1B, SEC23B, NEDD8, RUVBL1, PAK1IP1, FBXW8, DDX54, GART,
GPD2, RHOT1, RPS6KA3, PAICS, INTS8, SUMO1, PSMC4, SLC3A2, MRPS14, EXOSC2, PUM1, BCKDHA, RPS6, HSD17B4, PRPF31, PRPH, CEPT1, TSLIG2, TUBG1, MED17, POLE, MYO1C, ATAD3A, NCAPD3, INTS3,
RPL36AL, ACTBL2, KRT9, AKAP8L, MBNL1, MAP2, POF1B, EPB41L1, DNMT1, CSTF3, AIMP1, MCM2, GTF3C4, RTRAF, NARS2, PKN2, VDAC2, GPAM, ANXA2, HNRNPH1, DDX19A, GNAS, IRS4, PRPF19, POLR1A,
PRCC, CHD4, PIM1, NSUN5, GTF3C5, CHD8, CHLSN, PNMA1, MDN1, NUMA1, GSK3B, PRKCZ, FLNA, ACTR1A, SERPINH1, CNOT12, SCAF8, RRP7A, IK, SMARCE1, SERPINB3, CYP4Z2P, SRSF5, PSME3, ESR2,
SREK1, VMAC, MED14, CFL1, CDC5L, MCM3, HNRNPA1L2, CCDC86, CCT8, PAFAH1B3, CBL, ITGB4, AKAP8, IPO13, GSPT1, LUC7L3, PLCD3, MAP2K7, RPS19BP1, OGT, HIGD1A, ARL2, SMARCAD1, RPS25, G3BP1,
HSP90AA2P, MED10, HDAC6, PPP2R1A, YBX1, RPS17, NIP7, CDC20, ACOT8, PRDX3, RELA, NCAPH, STRBP, PFN1, SDHB, EPRS1, WDFY3, MRPL19, NAP1L4, POLR3C, ETF1, GTPBP1, BRD8, THRAP3, TUBA4A,
HNRNPD, NRG1, NIF3L1, CNN1, GMPPA, MRPS22, EIF4H, EIF2S1, HDAC2, TSN, HEXIM1, MRPS16, ACO2, AHNAK, ZBED4, GYS1, EXOC5, TMEM160, ZC3HAV1, TNXB, UFL1, MRPS15, EIF2D, BRD7, SNU13,
H2AC14, CELF2, HMGB1, TNPO1, H2AC7, KPNA4, PSMA5, DKC1, CDK17, SYNCRIP, YWHAQ, FAM120A, MVP, H3-4, TIMM50, POLR2J, H2AC25, DHCR24, MMS19, XPO1, H2BC11, DDOST, TRA2A, CMAS, RDX,
CHCHD3, ARL1, SRSF11, LSM11, SEC31A, TNK2, RPL4, PUM3, MPG, MARK4, MED1, CCT6A, ETFA, MAPKAPK2, NUP153, GCN1, DIMT1, GRIA4, UBTF, SNAPC4, P4HB, AK2, TUBA1C, CARD10, SND1,
MCM4, GMPS, MED15, RANBP1, DYNC1I2, RPL36A, TUBB3, PAIP2, PKP3, NDUFA8, NPM1, MSN, UMPS, ME2, PRKCI, ALYREF, MYL6, RPL27A, PNN, CHTOP, P4HA1, HAT1, SPTLC1, ATG7, PABPC1L,
INTS15, LMNB1, EP400, ZMAT5, RNGTT, ANXA11, CALML5, CELF1, ERAL1, ESRP2, BAZ1B, APEX1, NOC3L, ATXN2L, BID, PLOD3, EMD, TSLIG3A, PURA, ASS1, GUF1, ACTL6A, HNF4A, SEC61A1, LSM3,
RPS12, TOMM34, TRIM28, TUT4, KCNH2, GNB1L, RAB7A, C8orf33, ARCN1, RANBP9, RAB1A, RPL37A, DDX3X, PPP2CA, DNTTIP1, PDLIM7, PGAM5, PRDX2, CDSN, IRGQ, HBA2, RPS29, MYLK2, HNRNPC, AXIN1,
HBG2, PPFIA1, RTCB, GSTK1, RPL10L, RPL8, QARS, BAG4, MED30, DIS3, CD2AP, EIF4E, TRIM24, EIF3B, EIF4G1, LGALS3BP, MYO1B, HSPA1L, ANAPC2, PPIA, CDK2AP1, NUDT21, IGHM, LANCL1, MED20,
RO60, HNRNPK, MYO18A, PRKAB2, DNAJC7, BOLA2, PTPN23, SRSF10, DLD, H1-1, SNRPG, MORF4L2, TBK1, SLTM, MAP4, SCAP, PCMTD2, DOCK5, H2AC20, H1-2, USP9X, TTC9C, SHROOM3, ATP5PO, SART3,
TENM3, SSB, LRRC47, PCMT1, SARS1, ZSWIM9, DNAJA2, NOP2, THAP1, ABT1, RPS6KA4, TIAL1, TRUB1, TOP2B, H2BC17, YWHAG, RPL12, PDHA1, POLR3E, FLNB, MLLT1, RAB35, ANK2, BCR, CAVIN3,
FLG2, RPS26, PSMB1, SNX2, GAR1, CLIC1, HSP90B1, KLB, RPS14, TBC1D2B, WRN, DHX30, KTN1, MYO9A, VIM, NKRF, PEG10, RCC2, TOX4, DIDO1, PDCD10, EIF4G2, ACTB, RPS24, CAPN1,
CHTF18, ASCC3, ARGLU1, GALK1, ACSM3, GOLGA2, CTCF, THOC2, CKB, LSM6, KRT17, NEFH, FARSB, EIF3M, MED7, CNTRL, CLASP1, ACTG2, SP1, MYH10, BCAP31, MYH13, XPOT, ACLY, MED29,
CTSD, MRPS9, SLC25A12, DDX42, KRT14, UBA52, CCDC137, KIDINS220, COA6, CPSF1, LRRC59, RPS7, ZNF512B, SNRPF, SF3B4, ATP1A1, AKR7A2, NME1, LSM2, POLDIP3, RPL14, NPLOC4, RPS6KA1, CSE1L, RPL27,
CNBP, FERMT3, POM121, HIP1, G3BP2, MRPS2, ATP5ME, H2BC13, PTRH2, RPL34, POLR2G, DPM1, RPS16, DMAP1, S100A11, ANXA7, RAD21, PPRC1, RPN2, DDX52, EEF1A1, YWHAZ, ERH, GP1BB, GABARAP,
DSG1, RPL29, EPS8L2, GNL3, PABPC1, SET, H2BC9, SUPT16H, PCBP1, TRIM21, CPSF7, ENO1, ARG1, LARP4, MED19, AZGP1, INTS1, NEDD4, EP300, CDC42, WNK4, PPP2R2B, RAE1, SEH1L, SLC25A1,
GNB3, NARF, VCP, OTUD4, MACROH2A1, EHHADH, MED21, E2F3, CTSH, LGR4, EWSR1, TNRC6B, STT3A, EIF3K, ZBTB7C, IDS, RPL23, SURF4, RAC2, TARS2, H2AC4, PURB, COIL, GNAI3, SMARCD1,
FUBP3, TGM1, ZNF638, MRPS12, MTA2, SERPINB12, LUC7L, PPM1D, MED9, ALDH2, RFX1, KRT16, RPL10A, VPS33A, RBM4, NONO, IMMT, PDCD11, CAMSAP3, EPS15L1, TNIK, SRSF3, SF1, SSUH2, HCFC1,
DDX5, RPS4Y1, STAG2, PSMB6, ITSN2, MED23, DPF2, NUP214, FUBP1, SUMO2, CHCHD1, RAB3GAP2, RPP38, SRM, CAPZB, SRP9, TXN, DNM2, RPL13AP3, STRAP, HSPA4L, CTNNB1, KRT2, PROSER2, CROCC,
PSMC6, S100A16, EIF2B4, RPS3A, COPA, IGF2BP3, TF, SMARCA5, ZYX, TARS1, PDCD6IP, CRKL, SCD, NSMAF, KRI1, AMPD1, TAF1, MYH2, PWP2, HARS2, AIRE, PABPC5, CWC27, DNM1L, RFC4,
ZC3HAV1L, SF3B1, ENOX2, ALDH3A2, PRPF38B, KHSRP, EIF5A2, CPSF3, NCOA7, MRPS18B, GNL2, SNRNP200, KARS1, POLR2B, AAMP, PCNA, PDIA6, SYNE1, STK10, CCT4, CAPG, MAP3K14, RAVER1, RNPS1, MCCC1,
ADGRV1, ITPK1, TUBB6, PFDN2, ECT2, GPC4, HSPA5, MAPK14, EXOSC4, SEC24B, TJP2, HMGA1, APOB, HIRA, NOLC1, POLR2H, MRPS34, GAPDH, PRKAB1, CKAP5, RIF1, MTA3, MIF, KRT82, NIPSNAP1,
MRE11, SACS, H2AC12, PDHB, APP, PSMC5, TGM3, HSPE1, CAT, ESR1, KRT6A, SRP68, FN1, CAPZA1, H1-3, CDC73, AGL, RBM26, CHD6, RRS1, UBAP2L, ELF2, POLR2I, SUN2, UBB,
PCM1, USO1, ESD, SLC1A3, POLR1E, ATP5MF, FTO, LDHA, EHMT1, POLR2A, SRSF7, EIF3F, MKI67, SLIT2, PFN2, IMPA1, CNN3, RFC5, IGKV1-5, VARS1, GTF3C1, TUBB, RPL18, RBM17, SUMO3,
CHEK1, BOP1, RBM7, SQOR, NDUFS3, PSPC1, PDIA3, MACROD1, LGALS7B, SSR1, IMPDH2, TRIM33, RRP1, EEA1, RPL7L1, GCC2, NCSTN, LARS1, POLG, EIF3C, MYH9, NOP10, KANSL1, LENG9, MYO1D,
MRPS17, IST1, INTS5, H2BC21, CMSS1, CTPS1, RPP30, MED28, ARHGEF2, SRP72, HTATSF1, GCDH, DECR1, ACAT1, RPS3, RBMS1, VSIG8, RBM19, AGFG1, RUVBL2, KRT78, CLTA, RANBP2, IGF2BP2, SF3B5,
UBL5, BANF1, VPS51, ANLN, RFC2, CDC14A, PARVA, H4C6, TJP1, PARP1, SMURF2, MCM6, HASPIN, C19orf53, TTC27, VAMP8, FIP1L1, HEBP1, IGF2BP1, DLAT, COL8A1, LSM14B, HNRNPA2B1, RANGAP1, CLASP2,
ARHGEF1, LSM7, HDLBP, DSC2, FAU, PI4KA, CPT1A, HSP90AB1, PYCR1, TAF1D, LDHB, H2AC13, ABCF3, DNAJA1, ATP5F1D, AGBL1, MED22, RPL15, EIF2S3, SNW1, PRRC2C, ACTN3, EXOC2, VDAC1, VTN,
SPTAN1, TTC21B, KIF21A, GLYR1, L3MBTL3, SLC25A4, H2AJ, GEMIN8, IDH3A, DOCK7, KRT76, EEF1A1P5, TENT4A, RALY, ADNP, ADD3, PIP4K2A, YEATS4, UBC, MTREX, WDR11, NUP210, GPATCH4, KRT4, PDXK,
CCT2, TCOF1, DDRGK1, PSMA6, NUP93, MAGOH, RPS28, INTS14, TMC1, HADHA, ACADS, MYH7B, DNAJC10, CALCOCO2, SERBP1, HCFC2, SIRT7, STK24, AP2A1, CAMKK2, PSMD3, GRB7, IARS1, PRKDC, GTF2E1,
SNRNP27, TFB2M, H3C15, GATAD2A, SIN3A, UPF1, LGMN, PSMD2, NAPA, PYCR3, ANXA1, ZBTB7B, RPL3, DICER1, NELFE, SRI, HNRNPM, GABARAPL1, KIF2C, HKDC1, ERI2, GFAP, SUGT1, DEPDC7, SAMHD1,
DDX46, NDC80, EXOSC9, SLC27A2, SLC27A4, GEMIN4, PRDX1, PTBP3, STK33, AP2B1, DDX31, INTS6, GEMIN6, THBS1, PELP1, PFKL, STON2, AFG2A, RPS15A, FASTKD2, FTSJ3, EIF4A2, RBM12, ATIC, BAZ1A,
NAA15, NIBAN2, COASY, EIF6, CSTA, SUCLG1, SF3B2, CDK3, KRT6B, PBXIP1, ESYT2, C1QBP, TFRC, NOP58, DSC1, NDUFA5, KLHL40, SNRPB, PSMA1, PLK1, ENKD1, TP53BP1, BZW1, UCHL5, XRCC5,
RBBP7, PTGES2, PRPF8, RPL30, MATR3, HIC2, SLX9, NACC1, RPL18A, DOK1, TOP1, NCAPG, TBL3, KRT80, DAZAP1, KDM1A, NELFCD, THEM6, MOV10, RRP1B, ZNF121, KAT2A, POLR3A, RBL1, YY1,
KPNA2, AFG3L2, APC, SMC3, PSMD13, SMC2, PHF5A, RPS8, MED25, METTL1, TYMS, SPTBN2, RBMXL2, HERC5, LLGL1, SNRNP70, MIDEAS, CANX, HELLS, IPO9, CBX3, UBN1, MAPKAP1, PGK1, DNAH1,
MYO6, SMU1, PUS1, DNAJB6, APRT, EEF1E1, HNRNPUL2, CSNK1A1, HMGB2, HNRNPF, RPS9, U2AF1, HSPA6, RPL5, DBR1, SEC24A, ADAMTSL4, SEMG2, ITGA5, PSMC2, GPRC5A, GTF2I, DHX38, DST, EXOC7,
DOK6, TEX15, CCDC77, DDX3Y, NSF, SRPRA, MDH2, CCNT1, ATP5F1A, PEBP1, HSPA9, RAD50, API5, MRPL16, ABCB7, RBM34, WDR45B, HYOU1, CKAP4, GLRX3, TSLIG3C, MRPL40, POLR2E, CSDE1, RPL38,
ABCE1, GTPBP2, NOP16, TEFM, TTN, MARS1, KANK2, NR2E3, NTPCR, NOP14, MED4, UBE2S, QPCT, HNRNPLL, ASNS, S100A9, CTNNA1, STAT3, MYH7, JUN, KRT13, SLC25A6, AIFM1, CCT7, PSMD9,
CPSF6, POTEE, NAA38, MED24, EHD4, SIPA1L2, HLTF, TBC1D15, BLVRB, NCAPD2, MAPK8, NOC4L, CTSA, MAGEE2, DSP, NASP, RPA1, RBM42, PPA1, ZNF510, SMARCC1, RPL11, SYMPK, WBP2, RPL36,
POFUT2, EEF1B2, KRT7, ZC3H11A, STK31, INPPL1, RPL26, KRT19, RPL7A, NXF1, DDX21, AHCTF1, SACK1D, GTPBP10, ARPC2, MYO9B, ASPH, TSLIG3B, PFKP, IMP3, USP7, SRP54, AP2M1, FLCN, RPTN,
SLC2A1, OAT, GM2A, GSN, GRSF1, FSCN1, SNRNP40, GOLGB1, PLOD1, PNMA2, STIP1, MAPRE1, KRT77, UTP14A, GANAB, ARHGEF17, NFKB2, TOP2A, SUB1, HEXIM2, AIMP2, RCBTB1, YLPM1, ASF1A, MRPL48,
MRPL18, GPKOW, HERC1, TEX10, MRPS23, PPP3CB, PUS7, BTAF1, SPRR1B, MARK2, YES1, HLA-B, DHX36, MCM7, IPO5, NEBL, EEF1A2, RNPC3, RNMT, PICALM, HBE1, EIF3H, TRRAP, ECH1, IQGAP1,
SLK, SERPINB13, PSMA7, HBG1, PTPN14, USP39, TNK1, SRRM2, RIOX2, CALR, PSMD4, EIF3E, SPEN, VPS41, DUS3L, NQO2, PABPC4, PKP1, PRDX4, DGAT2L7P, PIN1, TAGLN2, SF3A3, SRPK1, HK2,
MRM1, MYO15B, ACTN1, NOL8, ACADM, PPARGC1A, PDPK1, MAX, MCCC2, MED12L, HNRNPA0, KRT33B, APOE, ALPI, ZCCHC3, HNRNPA1, HSPA8, PFKM, PPP2R5A, CYP2C8, CAMK2G, LACTB, ORC2, TWF1, RPS13,
NRF1, SNRPE, NSUN4, RNF32-DT, SCN1A, FXR1, STAB1, PREPL, LARP1, CCN1, XRN2, CWC15, ESF1, HNRNPU, YWHAE, MED26, MED13L, RPS10, F7, COPB1, SART1, DYNC1H1, NCOA3, RAF1, UBE2M,
ACTR3, DSG4, SPTBN1, RPS19, SRSF9, MSH3, LAS1L, HNRNPH2, H2AC19, EML4, DDX55, PPP1R10, UBE3C, HSPH1, NUP205, COPG1, EIF2AK2, AFF4, POLRMT, NCOR1, KRT8, PCNT, RPL13A, PEG3, TMEM33,
MICU2, RANBP6, PCBP2, CSNK1E, COPG2, ERI1, EXOSC5, PGD, DDX50, ELL2, TRIM45, H2AZ2, CAPRIN1, SEC23A, POTEF, CENPV, ROCK2, NRIP1, GIGYF1, EXOSC3, XPO5, TLN1, TMLHE, STAT5B, GPS2,
HNRNPDL, PBRM1, SEC61B, RPS11, ERCC6L, BBS9, BAIAP2L1, TPR, CIRBP, TOGARAM1, KNL1, BMP2K, NELFA, PRKAA2, NSUN2, MYL4, NEK9, ALDH9A1, GNB2, DDX39B, FBL, PSMB2, BUB1, MAPK1, HSPD1,
MSH6, POLD1, DNAJB11, RRBP1, H2BC18, ALDH18A1, NMT1, NUF2, PRH2, RARS1, HMMR, IPO7, ATAD3B, NUP133, RAB33B, NELFB, EIF3D, RNF2, PRKAA1, TBL1XR1, RCOR1, KRT15, AURKA, PRDX6, CHMP2A,
FANCD2, DCD, PTCD3, CLCF1, EIF4A3, LIMA1, RPL22, MYH4, LSM14A, RFX5, TRMT1L, EIF5A, GABARAPL2, SF3A2, DYNC2H1, MED6, HDGF, NOTCH3, YWHAB, KCTD12, KRT10, DHX9, ACTA2, EEF1D, CCDC124,
AKAP1, DDX17, RPL10, FAM110B, UBA5, ATP2A2, ASB2, RPSA, LAGE3, RPUSD2, ATP5MG, TRMT6, MED16, ELP1, EEF1G, ATG4B, ZC3HC1, ATP5F1C, ZC3H18, MRPL11, DNAJC13, HACD3, NDUFA2, SMARCC2, CCNC,
ITGA4, MYC, YAE1, PPP1CC, CCT5, ATP5F1B, LYPLA1, LAMA5, VTA1, AAK1, CWF19L1, PRPF6, SHOC2, TUBGCP3, TLN2, RPL17, TUBB4B, APOBEC3B, BRI3BP, CSNK2A1, SMARCA1, KRT31, FXR2, RPL32, H2BC7,
HNRNPH3, CDKN2AIP, ATP5PD, PIK3R2, NAP1L1, ESYT1, SCN3A, DHCR7, PECR, ACAD11, TUBA1B, WDR33, RAP1B, SEPTIN7, CCAR1, PRKAG1, C18orf32, VPS13D, WDR62, PNP, H2BC5, NACA, IPO4, ALDOC, RBBP5,
PSTPIP2, RRP15, RBBP6, PRKCD, EBNA1BP2, SRPK2, PNO1, HR, RAB15, HBZ, CDK4, TUBB2A, S100A7, CAD, SYNGAP1, GTF3C3, ZNF281, MAP2K4, FLII, ACSM2B, DHX16, MRPL22, POLR2L, RPL26L1, DHX57,
GNB1, CSTF2, PPP6C, PNPLA6, DNAJC9, MAP4K4, ACOX1, MEMO1, H2BC15, EIF4A1, TRIM23, CCDC59, SCYL2, GEMIN7, TFPI, RPS4X, FLNC, RAB39A, HSPA4, NUP88, RBM14, MAD1L1, RACGAP1, VCAM1, HNRNPL,
MAP7, HEATR4, DDX56, CAND1, SMN2, RAB10, GSK3A, SFI1, PSMB3, BYSL, ZNF148, RBM3, RIMS2, WDR5, ZCCHC10, SCRIB, METTL16, PRKAG2, ZNF787, ARID1A, CGN, HSPA12A, ATP5PB, NR4A1, MICU1,
ACP1, LSM1, SLC7A6, SMARCB1, MARCKS, RPS27L, TRAP1, FEN1, CDC23, IGHG1, MSH2, MED31, ZNF326, LRRFIP2, LIN7A, EEF2, HSPA1B, CNOT10, CDC42EP1, MRPS26, EED, RMDN3, ALDH1B1, ELAVL1, H1-5,
CLTCL1, RPL3L, COXFA4, HADHB, INTS13, STMN1, CCDC9, ATG3, RPL13, GULP1, DDX23, PPT1, IKBKE, GPC6, ETV6, TMPO, AHCY, ENO2, PSMC3, HOXB9, CLPB, TMTC2, PRMT1, RNH1, TSG101,
SPR, LUC7L2, CDC27, RPF2, UTP3, BCLAF1, PGAM2, SRSF6, RPL28, DDX20, HACL2, QKI, MET, FHOD1, DIAPH3, H2AX, H2BC12, RHOT2, SRRT, WDR77, UBL4A, PACS1, PHB2, ALKBH7, SURF6,
ZC3H15, HRNR, BRIX1, LMNA, DRG1, PABPN1, DAP3, GRPEL1, LRPPRC, PRPF3, RRP36, TCERG1, AURKB, SLC25A11, DLST, EXOSC6, KRT85, ARF1, PRPF39, CDK9, DDR1, TRIM56, YTHDF2, MRPL41, H2BC12L,
KRT1, IRAK1, PPIG, AGPAT5, FARP1, PTBP2, RB1, SDHA, DNALI1, DTYMK, RPS6KA6, KIF4A, PSMB5, MED11, ARSB, MRPS7, DNAJA3, AASS, LBR, NBPF8, STOML2, GTF3C2, PPP2CB, EPB41L5, ATG2A,
SRP14, FASN

Gene set: MYBBP1A
MYB binding protein (P160) 1a. This gene encodes a nucleolar transcriptional regulator that was first identified by its ability to bind specifically to the Myb proto-oncogene protein. The encoded protein is thought to play a role in many cellular processes including response to nucleolar stress, tumor suppression and synthesis of ribosomal DNA. Alternate splicing results in multiple transcript variants. [provided by RefSeq, Sep 2013] (NCBI Entrez Gene Database, 10514)
Link: http://www.ncbi.nlm.nih.gov/gene/10514
